Organism: Homo sapiens
Source: MSigDB 2026.2.Hs, WikiPathways

Members (75):
AKT1, AKT2, AKT3, ALK, ARAF, BAD, BAK1, BAX, BID, BRAF, CASP3, CASP8, CASP9, CCND1, CDK4, CDK6, CDKN1A, CDKN2A, CRABP1, CRABP2, CYCS, DDB2, E2F1, E2F2, E2F3,
EGF, EGFR, EML4, ERBB2, FHIT, FOXO3, GADD45A, GADD45B, GADD45G, GRB2, HGF, HRAS, JAK3, KIF5A, KIF5B, KIF5C, KRAS, MAP2K1, MAP2K2, MAPK1, MAPK3, MET, NRAS, PDPK1, PIK3CA,
PIK3CB, PIK3CD, PLCG1, PLCG2, POLK, PRKCA, PRKCB, PRKCG, RAF1, RARB, RASSF1, RASSF5, RB1, RET, RXRA, RXRB, RXRG, SOS1, SOS2, STAT3, STAT5A, STAT5B, STK4, TGFA, TP53

Gene list: WP_NON_SMALL_CELL_LUNG_CANCER
Non small cell lung cancer
Exact source: WP4255
